LIG3 (Homo sapiens): relations recorded in MSigDB transcription factor motif sets

LIG3 has its expression controlled by MAX; MAZ; MYC; MYCN; NRF1; PAX4; SP1; TFAP2C; ZHX2.